negative regulation of Notch signaling pathway
Homo sapiens, Harmonizome dataset GO Biological Process Annotations 2025

Any process that stops, prevents, or reduces the frequency, rate or extent of the Notch signaling pathway. (Gene Ontology, GO_0045746)

Link: http://amigo.geneontology.org/amigo/term/GO:0045746
Set type: biological process
Association: gene-biological process associations from curated gene annotations
Measurement: association by literature curation

Genes (31):
AKT1, ARRB1, ARRDC1, BEND6, CCNC, CDK3, CHAC1, DLK1, DLK2, DLL1, DLL3, DLL4, EGFL7, FBXW7, GATA2, HEY1, HEY2, HIF1AN, LFNG, MAGEA1, METTL3, MMP14, NEURL1, NRARP, OVOL2,
RITA1, TCIM, TSPAN15, WWP2, YTHDF2, ZBTB7A
